Organism: Homo sapiens
Source: MSigDB 2026.2.Hs, GO molecular function

Members (83):
AEN APEX1 APEX2 APLF CNOT1 CNOT2 CNOT6 CNOT6L CNOT7 CNOT8 CPSF3 DCLRE1A DCLRE1B DCLRE1C DCP2 DCPS DIS3 DIS3L DIS3L2 DXO ENPP1 ENPP2 ENPP3 ERI1 ERI2
ERI3 EXD2 EXD3 EXO1 EXO5 EXOG EXOSC10 EXOSC2 EXOSC3 EXOSC4 EXOSC5 EXOSC7 EXOSC9 FAN1 FEN1 HELZ2 ISG20 ISG20L2 MEIOB MGME1 MRE11 MYG1 NME1 NME5 NME7
NME8 NOCT PAN2 PAN3 PARN PDE12 PLD3 PLD4 PNLDC1 PNPT1 POLD1 POLE POLG POLRMT RAD50 RAD9A REXO1 REXO1L1P REXO2 REXO4 REXO5 SUPV3L1 TATDN1 TATDN3 TOE1
TREX1 TREX2 TRIR USB1 WRN XRN1 XRN2 ZC3H12A

Gene list: GOMF_EXONUCLEASE_ACTIVITY
exonuclease activity
Exact source: GO:0004527
